OSM (Homo sapiens): relations recorded in curated interaction databases

OSM interacts with APP (BioGRID) [PMID 21832049]; BRWD3 (BioGRID) [PMID 31753913]; C1QBP (IntAct/BioGRID) [PMID 26186194, 28514442, 33961781]; C5orf22 (IntAct/BioGRID) [PMID 26186194, 28514442, 33961781]; COL4A1 (HPRD) [PMID 11711546]; COL4A2 (HPRD) [PMID 11711546]; COL4A3 (HPRD) [PMID 11711546]; COL4A4 (HPRD) [PMID 11711546]; COL4A5 (HPRD) [PMID 11711546]; COL4A6 (IntAct/BioGRID/HPRD) [PMID 11711546, 25241761]; IL6 (DIP) [PMID 10681548]; IL6ST (IntAct/DIP/BioGRID/HPRD) [PMID 8999038, 16051226, 26186194, 28514442, 33961781]; LIFR (IntAct/DIP/BioGRID/HPRD) [PMID 1536831, 1542794, 8999038, 16051226]; OSMR (BioGRID/HPRD) [PMID 10997905, 17028186]; S100P (BioGRID) [PMID 34933172]; SORT1 (IntAct) [PMID 20584990]; TNNT1 (IntAct/BioGRID) [PMID 21900206]; TRPM3 (IntAct/BioGRID) [PMID 26186194, 28514442, 33961781]; UBE2O (BioGRID) [PMID 26186194, 33961781]; ZNF410 (IntAct/BioGRID) [PMID 27107012]; ZNF579 (IntAct/BioGRID) [PMID 26186194, 28514442].